# Carpenter syndrome ORPHA:65759

Organism: Homo sapiens
Source: Enrichr library Orphanet Augmented 2021
Set type: genes associated with a disease
Resource: http://www.orphadata.org/

Genes (102):
- ABL1 (ABL proto-oncogene 1, non-receptor tyrosine kinase)
- ACACA (acetyl-CoA carboxylase alpha)
- ADCY6 (adenylate cyclase 6)
- AGRN (agrin)
- AMOTL2 (angiomotin like 2)
- ANTXR1 (ANTXR cell adhesion molecule 1)
- ARHGAP35 (Rho GTPase activating protein 35)
- ARHGAP39 (Rho GTPase activating protein 39)
- ARHGEF17 (Rho guanine nucleotide exchange factor 17)
- ARHGEF25 (Rho guanine nucleotide exchange factor 25)
- ATP2A2 (ATPase sarcoplasmic/endoplasmic reticulum Ca2+ transporting 2)
- B4GALT2 (beta-1,4-galactosyltransferase 2)
- B4GAT1 (beta-1,4-glucuronyltransferase 1)
- BACE1 (beta-secretase 1)
- BCAR1 (BCAR1 scaffold protein, Cas family member)
- CAMSAP2 (calmodulin regulated spectrin associated protein family member 2)
- CAP2 (cyclase associated actin cytoskeleton regulatory protein 2)
- CASKIN2 (CASK interacting protein 2)
- CD276 (CD276 molecule)
- CDC42BPB (CDC42 binding protein kinase beta)
- CDR2L (cerebellar degeneration related protein 2 like)
- CEP170B (centrosomal protein 170B)
- CHST3 (carbohydrate sulfotransferase 3)
- CNOT12 (CCR4-NOT transcription complex subunit 12)
- DAB2IP (DAB2 interacting protein)
- DAG1 (dystroglycan 1)
- DDAH1 (dimethylarginine dimethylaminohydrolase 1)
- DLG5 (discs large MAGUK scaffold protein 5)
- ENAH (ENAH actin regulator)
- EPB41L1 (erythrocyte membrane protein band 4.1 like 1)
- FAM171A2 (family with sequence similarity 171 member A2)
- FAT1 (FAT atypical cadherin 1)
- FERMT2 (FERM domain containing kindlin 2)
- FGD1 (FYVE, RhoGEF and PH domain containing 1)
- FJX1 (four-jointed box kinase 1)
- FKBP10 (FKBP prolyl isomerase 10)
- FLNC (filamin C)
- FZD7 (frizzled class receptor 7)
- GLIS2 (GLIS family zinc finger 2)
- GNA11 (G protein subunit alpha 11)
- GPC1 (glypican 1)
- GPR161 (G protein-coupled receptor 161)
- GPR176 (G protein-coupled receptor 176)
- GPRASP2 (G protein-coupled receptor associated sorting protein 2)
- HDLBP (high density lipoprotein binding protein)
- KCTD3 (potassium channel tetramerization domain containing 3)
- KIF7 (kinesin family member 7)
- KIRREL1 (kirre like nephrin family adhesion molecule 1)
- LAMB1 (laminin subunit beta 1)
- LAMC1 (laminin subunit gamma 1)
- LARP6 (La ribonucleoprotein 6, translational regulator)
- LGR4 (leucine rich repeat containing G protein-coupled receptor 4)
- LRP11 (LDL receptor related protein 11)
- LRP4 (LDL receptor related protein 4)
- LRP6 (LDL receptor related protein 6)
- MAP1B (microtubule associated protein 1B)
- MAP4 (microtubule associated protein 4)
- MAST2 (microtubule associated serine/threonine kinase 2)
- MEGF8 (multiple EGF like domains 8)
- MEX3D (mex-3 RNA binding family member D)
- MID1 (midline 1)
- MPDZ (multiple PDZ domain crumbs cell polarity complex component)
- MTCL1 (microtubule crosslinking factor 1)
- MTSS2 (MTSS I-BAR domain containing 2)
- MYH10 (myosin heavy chain 10)
- NCS1 (neuronal calcium sensor 1)
- NES (nestin)
- NFE2L1 (NFE2 like bZIP transcription factor 1)
- NLGN2 (neuroligin 2)
- NRSN2 (neurensin 2)
- OBSL1 (obscurin like cytoskeletal adaptor 1)
- OCRL (OCRL inositol polyphosphate-5-phosphatase)
- PCDHGB7 (protocadherin gamma subfamily B, 7)
- PCGF2 (polycomb group ring finger 2)
- PFN2 (profilin 2)
- PLXNA1 (plexin A1)
- PLXNB1 (plexin B1)
- PTPN21 (protein tyrosine phosphatase non-receptor type 21)
- PTPRG (protein tyrosine phosphatase receptor type G)
- PTPRU (protein tyrosine phosphatase receptor type U)
- RAB23 (RAB23, member RAS oncogene family)
- RAI14 (retinoic acid induced 14)
- RBFOX2 (RNA binding fox-1 homolog 2)
- RHBDF1 (rhomboid 5 homolog 1)
- SCARA3 (scavenger receptor class A member 3)
- SEPTIN8 (septin 8)
- SEZ6L2 (seizure related 6 homolog like 2)
- SH3PXD2B (SH3 and PX domains 2B)
- SMARCA1 (SNF2 related chromatin remodeling ATPase 1)
- SYDE1 (synapse defective Rho GTPase activating protein 1)
- TBC1D16 (TBC1 domain family member 16)
- TCAF1 (TRPM8 channel associated factor 1)
- TEAD1 (TEA domain transcription factor 1)
- TENM3 (teneurin transmembrane protein 3)
- TLN2 (talin 2)
- TMEM237 (transmembrane protein 237)
- UBFD1 (ubiquitin family domain containing 1)
- UNC13B (unc-13 homolog B)
- YAP1 (Yes1 associated transcriptional regulator)
- ZFTA (zinc finger translocation associated)
- ZFYVE9 (zinc finger FYVE-type containing 9)
- ZNF629 (zinc finger protein 629)
